Organism: Homo sapiens
Source: miEAA, miRBase Cluster precursor

microRNAs (2):
- hsa-mir-6834
- hsa-mir-6873

microRNA set: chr6 33287227 33290325
